Organism: Homo sapiens
Source: Enrichr library BioPlex 2017
Set type: proteins that physically interact with the named protein or belong to its complex
Resource: http://bioplex.hms.harvard.edu/

Genes (19):
AIMP1, AIMP2, CCDC102B, CD68, CD93, COMTD1, DARS1, EEF1E1, EPRS1, IARS1, KARS1, LAMP1, LARS1, MARS1, NECTIN2, POR, QARS, SDCBP, TARS3

Gene set: RARS
